# RBM26

Organism: Homo sapiens
Source: miEAA, NPInter mature

microRNAs (56):
hsa-miR-655-3p, hsa-miR-4277, hsa-miR-4264, hsa-miR-1251-5p, hsa-miR-206, hsa-miR-539-3p, hsa-miR-324-3p, hsa-miR-515-3p, hsa-miR-221-3p, hsa-miR-200c-3p, hsa-miR-379-3p, hsa-miR-621, hsa-miR-494-3p, hsa-miR-664a-3p, hsa-miR-374a-3p, hsa-miR-378e, hsa-miR-378d, hsa-miR-383-5p, hsa-miR-513c-5p, hsa-miR-422a, hsa-miR-218-1-3p, hsa-miR-544a, hsa-miR-196a-3p, hsa-miR-125a-3p, hsa-miR-1-3p,
hsa-miR-3166, hsa-miR-148b-3p, hsa-miR-409-5p, hsa-miR-98-5p, hsa-miR-877-3p, hsa-miR-514b-3p, hsa-miR-378i, hsa-miR-485-3p, hsa-miR-519e-3p, hsa-miR-196b-3p, hsa-miR-513a-3p, hsa-miR-613, hsa-miR-378h, hsa-miR-374b-3p, hsa-miR-448, hsa-miR-578, hsa-miR-3074-3p, hsa-miR-633, hsa-miR-3132, hsa-miR-148a-3p, hsa-miR-212-5p, hsa-miR-182-3p, hsa-miR-3168, hsa-miR-378a-5p, hsa-miR-552-3p,
hsa-miR-378b, hsa-miR-1298-5p, hsa-miR-429, hsa-miR-200b-3p, hsa-miR-378c, hsa-miR-378f
